abnormality of the nephron
Homo sapiens, Harmonizome dataset GWASdb SNP-Phenotype Associations

A structural anomaly of the nephron. (Human Phenotype Ontology, HP_0012575)

Link: http://jjwanglab.org/gwasdb/gwasdb2/gwasdb2/go_trait/HP:0012575
Set type: phenotype
Association: gene-phenotype associations by manual GWAS curation
Measurement: genetic association by data aggregation from genome-wide association and other genetic association studies

Genes (373):
HLA-DRA, IL23R, STAT4, TSBP1, LPP, ATG16L1, NOTCH4, TNXB, BLTP1, OTUD3, ATXN2, ITGAM, ERBB3, HLA-DPA1, BAG6, TAP2, MCCD1, CARINH, HLA-F-AS1, EHMT2, CLEC16A, HLA-DMB, C2, NAA25, CD58,
NKX2-3, ETS1, CTSH, HLA-DQA2, HLA-DQB2, IL13, HLA-DRB4, EVI5, TAGAP, ZGPAT, CFB, TNFRSF1A, TRAF1, TNFSF14, AHI1, TNPO3, LACC1, BTNL2, PUS10, TNIP1, HLA-DQA1, TNFAIP3, GSDMB, CEP43, MST1,
MMEL1, BACH2, GLIS3, ANKRD55, CD86, SIRPG, IL2RA, HLA-DMA, CCR6, CD69, IFIH1, PRKD2, CYP24A1, METTL1, CDSN, PSORS1C1, POU5F1, HLA-DPB1, CTLA4, CBLB, STAT3, SP140, PTPN2, TNFSF15, TCF19,
KIF1B, SLC30A7, BANK1, RNF5, BRD2, NCOA5, SPRED2, PPT2, CDKAL1, ZMIZ1, STAT2, LOC100506459, ITLN1, JAZF1, AGAP2, HORMAD2, INAVA, ATXN2L, SBNO2, DHX16, ICOSLG, AGER, TIMMDC1, MALT1, CD247,
IGF2, CD6, PHRF1, DKKL1, MAPK1, ZNF767P, SKAP2, ICOS, RNASEL, PXK, PLEK, PVT1, ARHGAP31, CD40, MPV17L2, SPATA2, CD226, CLECL1, MERTK, C6orf15, ADAD1, IL7R, UBASH3A, CIMAP1B, SLC15A2,
BATF, CTNNA3, MLANA, LOC100506047, ZFP90, SLC44A4, IL17REL, MACIR, FAM107A, HLA-F, RPS6KB1, KCNMA1, SOX5, MANBA, ZBTB46, PRRC2A, HSPA1L, WHR1, EPS15L1, MGAT5, SKIC2, HCG22, HACE1, PRKRA, SPEF2,
LOC100294145, NELFE, SAE1, AK5, SUMF1, MSH5, TMEM39A, MYNN, SNHG28, MPHOSPH9, APOL1, CLSTN2, SYK, ZNF433, ARHGEF10, PVR, KIF21B, GRB10, GPC5, VAV2, TRIM31, KANK1, MUCL3, NDFIP1, LINC01551,
PDZRN4, ASAP1, CSMD1, LEKR1, DNAJB11, RAPGEF5, FCRL3, RELN, RPL5, RREB1, NRXN1, MTMR3, MOG, C1GALT1, PLCL2, EGFL6, TRIM2, CHST12, NLRP11, ALPK2, CARMIL1, SLC24A3, TIAM1, TOGARAM2, PCSK5,
TLL1, YWHAG, AXDND1, MET, OPCML, TG, KPNB1, LOC100506023, IL12A, NCKAP5, GPR75-ASB3, POPDC3, SAMD12, VTI1A, POU2F3, FHIT, DDX39B, TNFSF13, HSDL1, IMMP2L, ETV6, CDH18, PCDH7, DYSF, DIPK1A,
ELMO1, ERBB4, PHACTR2, HS6ST3, TRIM10, HDAC9, SDCBP2, NXN, TBC1D4, CLDN14, RNF213, PARD3B, TNKS, SMAD3, EFNA5, APBB1IP, MCTP2, CNDP2, GRM7, DGKQ, MPDU1, DPPA2, PKIA, HEMK1, RBMS3,
MAML3, CCHCR1, CYFIP1, GATC, NKAIN2, ALDH1A2, EVA1A, HSD17B2, CD300A, ZNF423, NSD1, CASK, COL27A1, SLIT3, NPHS2, DENND1A, ERG, TGFBR3, LRRC4C, PSORS1C2, ANKRD26P3, GRIK1, NRG1, GALNT17, CTNND2,
STX8, E2F5, MAGEB10, TNP2, RBFOX1, TRAPPC9, ST6GALNAC3, LOC388210, CACNA2D1, CPVL, MUC22, PTCHD1-AS, CPE, KSR2, ARHGEF12, CADM2, MUC21, SYN3, ZBTB20, CRACD, CPNE4, AACS, RIN2, BABAM2, ARHGEF3,
TRIM26, ASB3, APOM, DNAAF4, A2ML1, PLXNA2, CNTN6, ROBO2, OSBP2, IL6, NCF4, EPHA6, SFSWAP, LOC158435, RPS6KA1, ARHGAP17, PPP3CA, ZFP69, IL7, RAB3B, HNRNPLL, RRP1B, ALK, ARMC9, GFI1,
AGBL1, KDM4C, TSPAN16, IRAK2, GRIK4, GIMAP1-GIMAP5, DSCAML1, NOL10, TENM4, CENPM, AGPAT1, CHODL, RSPO2, NPAS3, C1QB, SUSD3, DOCK2, SORBS2, CADPS2, FBXO32, USP8, HPGDS, DNM3, LRRK1, UNC5B,
PTGER3, CTNNA2, ICAM3, PDZD2, CDH11, TTYH2, IL12RB2, COL25A1, HAPLN1, PAK5, TAFA1, MXD1, HDGFL3, DIAPH1, CYB5B, LOC440600, ACOXL, KLRB1, DSCAM, STK39, IGHMBP2, BBS9, PIGR
